Suprachiasmatic nucleus neuron, Head
Mus musculus, singleCellBase

Papers: Spatiotemporal single-cell analysis of gene expression in the Mouse suprachiasmatic nucleus
Tissue: Head

Markers, PMID 32066983 (8):
- Irs4 (insulin receptor substrate 4)
- Cck (cholecystokinin)
- C1ql3 (C1q-like 3)
- Avp (arginine vasopressin)
- Grp (gastrin releasing peptide)
- Vip (vasoactive intestinal polypeptide)
- Nms (neuromedin S)
- Bdnf (brain derived neurotrophic factor)
